Relations of Saccharomyces cerevisiae SKP2 in curated interaction databases, through Pathway Commons

SKP2 interacts with CCR4 (BioGRID) [PMID 29158339]; CHC1 (IntAct) [PMID 11805837]; CKS1 (BioGRID) [PMID 26463131]; SKP1 (IntAct/BioGRID) [PMID 11283351, 11805837, 14747994, 16432255, 19882662, 23000173]; SSA1 (IntAct) [PMID 19536198]; XRN1 (IntAct) [PMID 11805837].